forebrain neuron fate commitment
Mus musculus, Gene Ontology annotations

The process in which the developmental fate of a cell becomes restricted such that it will develop into a neuron that resides in the forebrain.

Identifier: GO:0021877
Parent terms: is a neuron fate commitment; part of forebrain neuron differentiation
Child terms with annotated genes: commitment of neuronal cell to specific neuron type in forebrain (6)
Aspect: biological process
Evidence codes: IGI genetic interaction; IMP mutant phenotype

Genes annotated directly (3):
- Lhx6 (LIM homeobox protein 6): acts upstream of or within, IGI with Nkx2-1 (occurs in cerebral cortex; results in commitment to inhibitory interneuron) PMID:18339674
- Nkx2-1 (NK2 homeobox 1): acts upstream of or within, IGI with Lhx6 (occurs in cerebral cortex; results in commitment to inhibitory interneuron) PMID:18339674; IMP (occurs in cerebral cortex; results in commitment to inhibitory interneuron) PMID:18339674
- Tfap2c (transcription factor AP-2, gamma): acts upstream of or within, IMP PMID:19749747

Further genes annotated to more specific terms (6):
Ascl1, Bcl11b, Fezf2, Gata2, Pax6, Tbr1
